Curated Gene Ontology annotations of one organism
Evidence codes: ISS sequence or structural similarity

DNA polymerase activity (molecular function, GO:0034061)
- 45 (Probable DNA polymerase): enables, ISS

Organism: Hamiltonella phage APSE-1
